Organism: Homo sapiens
Source: Harmonizome dataset GO Cellular Component Annotations 2015
Set type: cellular component

Genes (39):
ABCB10, ABCB6, ARMCX3, BAK1, BID, BNIP3, COA1, COA3, COX18, CPT1A, DMPK, ETFDH, FIS1, FUNDC1, FUNDC2, GDAP1, L2HGDH, MCU, MCUB, MCUR1, MFF, MGARP, MICU1, MUL1, OXA1L,
PINK1, PPOX, PTPMT1, RHOT1, RHOT2, SLC8B1, SMDT1, SYNJ2BP, TIMM17A, TIMM17B, TIMM23, TMEM11, TMEM70, TOMM40

Set: integral component of mitochondrial membrane
The component of the mitochondrial membrane consisting of the gene products that have some part that penetrates at least one leaflet of the membrane bilayer. This component includes gene products that are buried in the bilayer with no exposure outside the bilayer. (Gene Ontology, GO_0032592)
Link: http://amigo.geneontology.org/amigo/term/GO:0032592
